Organism: Homo sapiens
Source: miEAA, NPInter mature

microRNAs (9):
- hsa-miR-6835-3p
- hsa-miR-1271-3p
- hsa-miR-4782-5p
- hsa-miR-96-5p
- hsa-miR-138-2-3p
- hsa-miR-186-3p
- hsa-miR-155-3p
- hsa-miR-219a-5p
- hsa-miR-182-3p

microRNA set: CTBP1-AS2
